T-Cell OKT4 Deficiency
Rattus norvegicus, Rat Genome Database disease ontology annotations

Identifier: DOID:9003796
Synonyms: OKT4D; OKT4 epitope deficiency; T4 epitope deficiency
Parent terms: is a primary immunodeficiency disease; is a leukocyte disease
Evidence codes: ISO sequence orthology

Genes annotated directly (1):
- Cd4 (Cd4 molecule): ISO from OMIM; ISO from ClinVar PMID:25741868
